# meiotic DNA integrity checkpoint signaling

Organism: Drosophila melanogaster
Source: Gene Ontology annotations
Aspect: biological process
Evidence codes: IBA biological aspect of ancestor; IMP mutant phenotype

A signal transduction process that controls cell cycle progression in response to changes in DNA structure by monitoring the integrity of the DNA during meiosis. The DNA integrity checkpoint begins with detection of DNA damage, defects in DNA structure or DNA replication, and ends with signal transduction.

Genes annotated directly (1):
- Hus1-like (Hus1-like): involved in, IMP PMID:17327271; IBA

Identifier: GO:0044778
Synonyms: meiotic DNA integrity checkpoint
Parent terms: is a DNA integrity checkpoint signaling; is a meiotic cell cycle checkpoint signaling
